negative regulation of wound healing
Mus musculus, Gene Ontology annotations

Any process that decreases the rate, frequency, or extent of the series of events that restore integrity to a damaged tissue, following an injury.

Identifier: GO:0061045
Parent terms: is a negative regulation of response to external stimulus; is a regulation of wound healing; is a negative regulation of response to wounding
Regulates: negatively regulates wound healing
Child terms with annotated genes: negative regulation of blood coagulation (44); negative regulation of skeletal muscle tissue regeneration (2); negative regulation of vascular wound healing (5); negative regulation of wound healing, spreading of epidermal cells (5)
Aspect: biological process
Evidence codes: IDA direct assay; IEA electronic annotation; IGI genetic interaction; IMP mutant phenotype; ISO sequence orthology

Genes annotated directly (8):
- Alox5 (arachidonate 5-lipoxygenase): involved in, IMP PMID:24226420; IMP PMID:28965882
- Eppk1 (epiplakin 1): involved in, IMP PMID:20926261; IEA; ISO
- Mmrn1 (multimerin 1): involved in, IDA PMID:20138333; IEA; ISO
- Muc16 (mucin 16): acts upstream of or within, IMP (occurs in cornea epithelium) PMID:24812549
- Serpine1 (serine (or cysteine) peptidase inhibitor, clade E, member 1): involved in, IEA
- Smad3 (SMAD family member 3): involved in, IMP PMID:10559937; IMP PMID:14617288; IMP PMID:21035443
- Wfdc1 (WAP four-disulfide core domain 1): acts upstream of or within, IMP PMID:25219356
- Wnt4 (WNT family member 4): involved in, IGI with UniProtKB:P01112 PMID:23027131

Genes annotated directly: involved in, IEA; ISO (5):
Ajap1, Cask, Cd109, Crk, Fgf2

Complexes and other annotated entities (1):
- Multimerin-1 complex: involved in, IDA PMID:20138333

Further genes annotated to more specific terms (53):
- F12 (coagulation factor XII (Hageman factor))
- Apoh (apolipoprotein H)
- Phldb2 (pleckstrin homology like domain, family B, member 2)
- F2 (coagulation factor II)
- Vtn (vitronectin)
- Tmprss6 (transmembrane serine protease 6)
- Angpt2 (angiopoietin 2)
- Myoz1 (myozenin 1)
- Adamts18 (ADAM metallopeptidase with thrombospondin type 1 motif 18)
- F11 (coagulation factor XI)
- Ubash3b (ubiquitin associated and SH3 domain containing, B)
- Klkb1 (kallikrein B, plasma 1)
- Alox12 (arachidonate 12-lipoxygenase)
- Anxa5 (annexin A5)
- Slc12a2 (solute carrier family 12, member 2)
- Pten (phosphatase and tensin homolog)
- Fga (fibrinogen alpha chain)
- Serpine2 (serine (or cysteine) peptidase inhibitor, clade E, member 2)
- Plau (plasminogen activator, urokinase)
- Prkcd (protein kinase C, delta)
- C1qtnf1 (C1q and tumor necrosis factor related protein 1)
- Tnf (tumor necrosis factor)
- Fgb (fibrinogen beta chain)
- Sh2b3 (SH2B adaptor protein 3)
- Pdgfb (platelet derived growth factor subunit B)
- Tmx1 (thioredoxin-related transmembrane protein 1)
- Adtrp (androgen dependent TFPI regulating protein)
- Apoe (apolipoprotein E)
- Fgg (fibrinogen gamma chain)
- Pdgfra (platelet derived growth factor receptor, alpha polypeptide)
- Pdgfa (platelet derived growth factor, alpha)
- Tfpi (tissue factor pathway inhibitor)
- Clasp2 (CLIP associating protein 2)
- Plg (plasminogen)
- Ceacam1 (CEA cell adhesion molecule 1)
- Cd9 (CD9 antigen)
- Clasp1 (CLIP associating protein 1)
- Kng2 (kininogen 2)
- Gp5 (glycoprotein 5 platelet)
- Tafa5 (TAFA chemokine like family member 5)
- Anxa2 (annexin A2)
- Gp1ba (glycoprotein 1b, alpha polypeptide)
- Psg23 (pregnancy-specific beta-1-glycoprotein 23)
- Tspan8 (tetraspanin 8)
- Abhd17a (abhydrolase domain containing 17A)
- Angpt1 (angiopoietin 1)
- Cpb2 (carboxypeptidase B2)
- Tpsab1 (tryptase alpha/beta 1)
- Fignl2 (fidgetin-like 2)
- Kng1 (kininogen 1)
- Thbd (thrombomodulin)
- Proc (protein C)
- Prkg1 (protein kinase, cGMP-dependent, type I)
